Organism: Mus musculus
Source: miEAA, GO Annotations indirect mature

microRNAs (4):
mmu-miR-206-3p, mmu-miR-124-3p, mmu-miR-133a-3p, mmu-miR-1a-3p

microRNA set: DNA biosynthetic process (GO:0071897)
